Set: Hypometric Saccades
Species: Homo sapiens
Database: Harmonizome dataset DisGeNET Gene-Phenotype Associations
Description: Saccadic undershoot, i.e., a saccadic eye movement that has less than the magnitude that would be required to gain fixation of the object. (Human Phenotype Ontology, HP_0000571)
Link: https://www.disgenet.org/browser/0/1/0/C0423082
Set type: phenotype
Association: gene-phenotype associations curated from genetic association studies
Measurement: genetic association by data aggregation from genome-wide association and other genetic association studies

Genes (13):
PLA2G6 KMT2B GRM1 MME APTX CACNA1G MAPT MYORG NPHP1 MRE11 NKX6-2 MAPK8IP3 AGTPBP1
